Sorex jacksoni: curated Gene Ontology annotations
Source: UniProt-GOA
Evidence codes: ISS sequence or structural similarity

mitochondrial inner membrane (cellular component, GO:0005743)
- MT-CYB (Cytochrome b): located in, ISS
